Compound: Trazodone hydrochloride
Species: Homo sapiens
Database: DSigDB
Evidence: text mining of abstracts

Genes named with it (7):
- AATF (apoptosis antagonizing transcription factor): PMID 24072641, 21459311, 21459311, 21459311, 21328305, 24565367
- ACHE (acetylcholinesterase (Yt blood group)): PMID 22847063, 21459311, 23392410, 24504487, 24164931
- CROT (carnitine O-octanoyltransferase): PMID 20969764, 24376835, 24244501, 22624876, 24955773, 21468676
- DDR2 (discoidin domain receptor tyrosine kinase 2): PMID 21429956, 21775691, 22511574, 22972065, 22239013, 20706119
- MAOB (monoamine oxidase B): PMID 22511574, 23048001, 21810886, 21810375, 24153222, 21919844
- MPO (myeloperoxidase): PMID 22738866, 22305075, 20655588, 23725675, 22232904, 21061603
- SLC7A1 (solute carrier family 7 member 1): PMID 23605643, 24580822, 22169713, 19648317, 23725675, 22232904
